GO term: 2 iron, 2 sulfur cluster binding
Species: Candida tropicalis MYA-3404
Database: Gene Ontology annotations
Description: Binding to a 2 iron, 2 sulfur (2Fe-2S) cluster; this cluster consists of two iron atoms, with two inorganic sulfur atoms found between the irons and acting as bridging ligands.
Identifier: GO:0051537
Synonyms: 2 Fe 2 S cluster binding; 2 iron, 2 sulphur cluster binding; 2Fe-2S cluster binding; diiron disulfide cluster binding; diiron disulphide cluster binding; iron-sulfur cluster 2Fe-2S binding
Parent terms: is a iron-sulfur cluster binding
Aspect: molecular function
Evidence codes: IEA electronic annotation

Genes annotated directly: enables, IEA (4):
- RIP1 (ubiquinol--cytochrome-c reductase catalytic subunit)
- SDH2 (succinate dehydrogenase iron-sulfur protein subunit)
- YAH1 (adrenodoxin)
- CTRG_00011 (uncharacterized protein)
